Organism: Saccharomyces cerevisiae S288C
Source: Alliance of Genome Resources disease annotations
Evidence codes: IEA electronic annotation

Associated genes (1):
- GSH2 (glutathione synthase): implicated via orthology, IEA based on GSS (Hsa)

Disease: glutathione synthetase deficiency with 5-oxoprolinuria
A glutathione synthetase deficiency that is characterized by massive urinary excretion of 5-oxoproline, metabolic acidosis, hemolytic anemia, and central nervous system damage and that has material basis in homozygous or compound heterozygous mutation in the gene encoding glutathione synthetase (GSS) on chromosome 20q11. The metabolic defect results in decreased levels of cellular glutathione, which overstimulates the synthesis of gamma-glutamylcysteine and its subsequent conversion to 5-oxoproline.
Identifier: DOID:0081034
Synonyms: 5-oxoprolinemia; 5-oxoprolinuria; 5-oxoprolinuria due to glutathione synthetase deficiency; GSSD
Parent terms: is a autosomal recessive disease; is a glutathione synthetase deficiency
